# Oral ulcer

Organism: Homo sapiens
Source: Human Phenotype Ontology gene annotations

Erosion of the mucous mebrane of the mouth with local excavation of the surface, resulting from the sloughing of inflammatory necrotic tissue.

Genes with this phenotype in their diseases (76):
- CCR1 (C-C motif chemokine receptor 1): Behçet disease (ORPHA:117, very frequent)
- STAT4 (signal transducer and activator of transcription 4): Pediatric systemic lupus erythematosus (ORPHA:93552, occasional); Systemic lupus erythematosus (ORPHA:536, occasional); disabling pansclerotic morphea of childhood (OMIM:620443, 4/4); 1 more
- MECP2 (methyl-CpG binding protein 2): Systemic lupus erythematosus (ORPHA:536, occasional)
- PXK (PX domain containing serine/threonine kinase like): Systemic lupus erythematosus (ORPHA:536, occasional)
- IL12A (interleukin 12A): Behçet disease (ORPHA:117, very frequent)
- ETS1 (ETS proto-oncogene 1, transcription factor): Systemic lupus erythematosus (ORPHA:536, occasional)
- CYBC1 (cytochrome b-245 chaperone 1): granulomatous disease, chronic, autosomal recessive, 5 (OMIM:618935, 1/8)
- TCIRG1 (T cell immune regulator 1, ATPase H+ transporting V0 subunit a3): Autosomal dominant severe congenital neutropenia (ORPHA:486, frequent)
- DNASE1 (deoxyribonuclease 1): Systemic lupus erythematosus (ORPHA:536, occasional); systemic lupus erythematosus (OMIM:152700, 26/57)
- TNFSF4 (TNF superfamily member 4): Systemic lupus erythematosus (ORPHA:536, occasional)
- GFI1 (growth factor independent 1 transcriptional repressor): Autosomal dominant severe congenital neutropenia (ORPHA:486, frequent)
- RIPK1 (receptor interacting serine/threonine kinase 1): autoinflammation with episodic fever and lymphadenopathy (OMIM:618852, 8/14)
- TLR7 (toll like receptor 7): systemic lupus erythematosus 17 (OMIM:301080, 1/3); Systemic lupus erythematosus (ORPHA:536, occasional)
- TNFAIP3 (TNF alpha induced protein 3): Systemic lupus erythematosus (ORPHA:536, occasional); autoinflammatory syndrome, familial, Behcet-like 1 (OMIM:616744, 11/11)
- PDCD1 (programmed cell death 1): Systemic lupus erythematosus (ORPHA:536, occasional)
- MEFV (MEFV innate immunity regulator, pyrin): Behçet disease (ORPHA:117, very frequent)
- NOD2 (nucleotide binding oligomerization domain containing 2): YAO SYNDROME (OMIM:617321, 14/52)
- C1QB (complement C1q B chain): C1q Deficiency 2 (OMIM:620321, 1/1)
- BANK1 (B cell scaffold protein with ankyrin repeats 1): Systemic lupus erythematosus (ORPHA:536, occasional)
- CD27 (CD27 molecule): lymphoproliferative syndrome 2 (OMIM:615122, 4/17)
- FCGR3B (Fc gamma receptor IIIb): Systemic lupus erythematosus (ORPHA:536, occasional)
- CAT (catalase): Acatalasemia (ORPHA:926, frequent); acatalasia (OMIM:614097)
- UBE2L3 (ubiquitin conjugating enzyme E2 L3): Systemic lupus erythematosus (ORPHA:536, occasional)
- DNAJC21 (DnaJ heat shock protein family (Hsp40) member C21): bone marrow failure syndrome 3 (OMIM:617052, 1/4); Shwachman-Diamond syndrome (ORPHA:811, very rare)
- IL12A-AS1 (IL12A antisense RNA 1): Behçet disease (ORPHA:117, very frequent)
- SYK (spleen associated tyrosine kinase): immunodeficiency 82 with systemic inflammation (OMIM:619381, 1/6)
- IL7R (interleukin 7 receptor): immunodeficiency 104 (OMIM:608971); T-B+NK+ severe combined immunodeficiency due to IL-7Ralpha deficiency (ORPHA:169154, occasional)
- FCGR2A (Fc gamma receptor IIa): systemic lupus erythematosus (OMIM:152700, 26/57)
- JAZF1 (JAZF zinc finger 1): Systemic lupus erythematosus (ORPHA:536, occasional)
- SPP1 (secreted phosphoprotein 1): Pediatric systemic lupus erythematosus (ORPHA:93552, occasional); Systemic lupus erythematosus (ORPHA:536, occasional)
- C4A (complement C4A (Chido/Rodgers blood group)): Systemic lupus erythematosus (ORPHA:536, occasional); Behçet disease (ORPHA:117, very frequent)
- IRF5 (interferon regulatory factor 5): Systemic lupus erythematosus (ORPHA:536, occasional)
- BLK (BLK proto-oncogene, Src family tyrosine kinase): Systemic lupus erythematosus (ORPHA:536, occasional)
- ELANE (elastase, neutrophil expressed): cyclic neutropenia (OMIM:162800); Cyclic neutropenia (ORPHA:2686, frequent); Autosomal dominant severe congenital neutropenia (ORPHA:486, frequent)
- KIAA0319L (KIAA0319 like): Systemic lupus erythematosus (ORPHA:536, occasional)
- IL10 (interleukin 10): Systemic lupus erythematosus (ORPHA:536, occasional); Behçet disease (ORPHA:117, very frequent)
- SLC46A1 (solute carrier family 46 member 1): hereditary folate malabsorption (OMIM:229050)
- ADA2 (adenosine deaminase 2): deficiency of adenosine deaminase 2 (OMIM:615688, 1/1)
- TLR4 (toll like receptor 4): Behçet disease (ORPHA:117, very frequent)
- ERAP1 (endoplasmic reticulum aminopeptidase 1): Behçet disease (ORPHA:117, very frequent)
- PTPN22 (protein tyrosine phosphatase non-receptor type 22): Systemic lupus erythematosus (ORPHA:536, occasional)
- TNIP1 (TNFAIP3 interacting protein 1): Systemic lupus erythematosus (ORPHA:536, occasional)
- IL23R (interleukin 23 receptor): Behçet disease (ORPHA:117, very frequent)
- RELA (RELA proto-oncogene, NF-kB subunit): autoinflammatory disease, familial, Behcet-like-3 (OMIM:618287, 4/4)
- ITGAM (integrin subunit alpha M): Systemic lupus erythematosus (ORPHA:536, occasional)
- SLC37A4 (solute carrier family 37 member 4): glycogen storage disease Ib (OMIM:232220); Glycogen storage disease due to glucose-6-phosphatase deficiency type Ib (ORPHA:79259, occasional)
- MVK (mevalonate kinase): hyperimmunoglobulinemia D with periodic fever (OMIM:260920, 6/10)
- CLPB (ClpB family mitochondrial disaggregase): Autosomal dominant severe congenital neutropenia (ORPHA:486, frequent)
- IGHG1 (immunoglobulin heavy constant gamma 1 (G1m marker)): Systemic lupus erythematosus (ORPHA:536, occasional)
- MAP2K1 (mitogen-activated protein kinase kinase 1): Langerhans cell histiocytosis (ORPHA:389, occasional)
- C4B (complement C4B (Chido/Rodgers blood group)): Systemic lupus erythematosus (ORPHA:536, occasional)
- DOCK11 (dedicator of cytokinesis 11): autoinflammatory disease, multisystem, with immune dysregulation, X-linked (OMIM:301109, 1/8)
- FAS (Fas cell surface death receptor): Behçet disease (ORPHA:117, very frequent)
- CTLA4 (cytotoxic T-lymphocyte associated protein 4): Systemic lupus erythematosus (ORPHA:536, occasional)
- SBDS (SBDS ribosome maturation factor): Shwachman-Diamond syndrome (ORPHA:811, very rare)
- NRAS (NRAS proto-oncogene, GTPase): Langerhans cell histiocytosis (ORPHA:389, occasional)
- TREX1 (three prime repair exonuclease 1): Systemic lupus erythematosus (ORPHA:536, occasional); systemic lupus erythematosus (OMIM:152700, 26/57)
- IL10RA (interleukin 10 receptor subunit alpha): inflammatory bowel disease 28 (OMIM:613148, 1/1)
- FCGR2B (Fc gamma receptor IIb): Systemic lupus erythematosus (ORPHA:536, occasional); systemic lupus erythematosus (OMIM:152700, 26/57)
- IFNGR1 (interferon gamma receptor 1): Behçet disease (ORPHA:117, very frequent)
- SAT1 (spermidine/spermine N1-acetyltransferase 1): Pediatric systemic lupus erythematosus (ORPHA:93552, occasional)
- CD40LG (CD40 ligand): hyper-IgM syndrome type 1 (OMIM:308230, 25/56)
- CR2 (complement C3d receptor 2): Systemic lupus erythematosus (ORPHA:536, occasional)
- KLRC4 (killer cell lectin like receptor C4): Behçet disease (ORPHA:117, very frequent)
- TAFAZZIN (tafazzin, phospholipid-lysophospholipid transacylase): Barth syndrome (ORPHA:111, frequent)
- HLA-DRB1 (major histocompatibility complex, class II, DR beta 1): Systemic lupus erythematosus (ORPHA:536, occasional)
- DCLRE1C (DNA cross-link repair 1C): severe combined immunodeficiency due to DCLRE1C deficiency (OMIM:602450)
- IRAK1 (interleukin 1 receptor associated kinase 1): Pediatric systemic lupus erythematosus (ORPHA:93552, occasional); Systemic lupus erythematosus (ORPHA:536, occasional)
- SRP19 (signal recognition particle 19): Autosomal dominant severe congenital neutropenia (ORPHA:486, frequent)
- G6PC3 (glucose-6-phosphatase catalytic subunit 3): autosomal recessive severe congenital neutropenia due to G6PC3 deficiency (OMIM:612541, 1/12)
- UBAC2 (UBA domain containing 2): Behçet disease (ORPHA:117, very frequent)
- LYN (LYN proto-oncogene, Src family tyrosine kinase): autoinflammatory disease, systemic, with vasculitis (OMIM:620376, 2/2)
- ELF4 (E74 like ETS transcription factor 4): autoinflammatory syndrome, familial, X-linked, Behcet-like 2 (OMIM:301074, 4/4)
- HLA-B (major histocompatibility complex, class I, B): Behçet disease (ORPHA:117, very frequent)
- EFL1 (elongation factor like GTPase 1): Shwachman-Diamond syndrome (ORPHA:811, very rare)
- ZAP70 (zeta chain of T cell receptor associated protein kinase 70): combined immunodeficiency due to ZAP70 deficiency (OMIM:269840, 1/1)

Identifier: HP:0000155
Synonyms: Mouth ulcer; Oral mucosal ulceration
Parent terms: is a Erosion of oral mucosa
